# clathrin-dependent endocytosis of virus by host cell

Organism: Sus scrofa
Source: Gene Ontology annotations
Aspect: biological process
Evidence codes: IBA biological aspect of ancestor; IMP mutant phenotype

Any clathrin-mediated endocytosis that is involved in the uptake of a virus into a host cell. Begins by invagination of a specific region of the host cell plasma membrane around the bound virus to form a clathrin-coated pit, which then pinches off to form a clathrin-coated endocytic vesicle containing the virus.

Genes annotated directly (1):
- SIGLEC1 (sialic acid binding Ig like lectin 1): involved in, IMP (occurs in alveolar macrophage) PMID:12857889; IBA

Identifier: GO:0075512
Synonyms: clathrin-mediated endocytosis of virus by host cell; viral penetration via clathrin-mediated endocytosis
Parent terms: is a receptor-mediated endocytosis of virus by host cell; is a clathrin-dependent endocytosis
